# negative regulation of skeletal muscle tissue growth

Organism: Gallus gallus
Source: Gene Ontology annotations
Aspect: biological process
Evidence codes: IEA electronic annotation

Any process that stops, prevents, or reduces the frequency, rate or extent of skeletal muscle growth.

Genes annotated directly (1):
- MSTN (myostatin): involved in, IEA

Identifier: GO:0048632
Synonyms: down regulation of skeletal muscle growth; down-regulation of skeletal muscle growth; downregulation of skeletal muscle growth
Parent terms: is a regulation of skeletal muscle tissue growth; is a negative regulation of developmental growth
Regulates: negatively regulates skeletal muscle tissue growth
